pyrimidine nucleoside transport
Bos taurus, Gene Ontology annotations

The directed movement of a pyrimidine nucleoside, a pyrimidine base covalently bonded to a ribose or deoxyribose sugar, into, out of or within a cell, or between cells, by means of some agent such as a transporter or pore.

Identifier: GO:0015864
Parent terms: is a nucleoside transport
Child terms with annotated genes: cytidine transport (3); uridine transmembrane transport (5)
Aspect: biological process
Evidence codes: IBA biological aspect of ancestor

Genes annotated directly (1):
- SLC28A3 (solute carrier family 28 member 3): involved in, IBA

Further genes annotated to more specific terms (4):
SLC29A2 SLC29A3 SLC28A2 SLC29A1
